Organism: Homo sapiens
Source: Harmonizome dataset GO Molecular Function Annotations 2025
Set type: molecular function
Association: gene-molecular function associations from curated gene annotations
Measurement: association by literature curation

Genes (7):
AIFM1, CYB5R4, DUOX1, DUOX2, KMO, MICAL1, NOX4

Gene list: NAD(P)H oxidase H2O2-forming activity
Link: http://amigo.geneontology.org/amigo/term/GO:0016174
